coccidiosis
Mus musculus, Rat Genome Database disease ontology annotations

A parasitic protozoa infectious disease that occurs in the intestinal tract of animals and humans caused by Coccidia protozoa. Immunocompromised persons are at greater risk of developing the infection.

Identifier: DOID:2113
Synonyms: besnoitiases; Besnoitiasis; Besnoitioses; Besnoitiosis; coccidioses
Parent terms: is a parasitic protozoa infectious disease
Child terms with annotated genes: cryptosporidiosis (2); toxoplasmosis (25)
Evidence codes: IMP mutant phenotype

Genes annotated directly (1):
- Il2rb (interleukin 2 receptor, beta chain): exacerbates, IMP PMID:20460838

Further genes annotated to more specific terms (26):
- Foxp3 (forkhead box P3)
- Ccr2 (C-C motif chemokine receptor 2)
- Ucp2 (uncoupling protein 2 (mitochondrial, proton carrier))
- Hspd1 (heat shock protein 1 (chaperonin))
- Ido1 (indoleamine 2,3-dioxygenase 1)
- Bax (BCL2-associated X protein)
- Ccl5 (C-C motif chemokine ligand 5)
- Nfkbia (nuclear factor of kappa light polypeptide gene enhancer in B cells inhibitor, alpha)
- Mir146 (microRNA 146)
- Sting1 (stimulator of interferon response cGAMP interactor 1)
- Rorc (RAR-related orphan receptor gamma)
- Il10 (interleukin 10)
- Il6 (interleukin 6)
- Mbl2 (mannose-binding lectin (protein C) 2)
- Nod2 (nucleotide-binding oligomerization domain containing 2)
- Il21 (interleukin 21)
- Il23a (interleukin 23, alpha subunit p19)
- Nfkb1 (nuclear factor of kappa light polypeptide gene enhancer in B cells 1, p105)
- Il27 (interleukin 27)
- Mir21a (microRNA 21a)
- Nr4a2 (nuclear receptor subfamily 4, group A, member 2)
- H2-Aa (histocompatibility 2, class II antigen A, alpha)
- Ldlr (low density lipoprotein receptor)
- Anxa1 (annexin A1)
- Cd209d (CD209d antigen)
- Il17a (interleukin 17A)
